Organism: Homo sapiens
Source: KEA3, STRING.bind library
Content: physical partners from STRING

Interacting proteins (14):
ARR3 ARRB1 ARRB2 CRK CRKL FLNA FLNB FLNC MAP2K6 MAP2K7 MAP3K1 MAPK8IP3 PTPA SPAG9

Kinase: MAP2K4 (mitogen-activated protein kinase kinase 4)
